Organism: Homo sapiens
Source: ChEA3 tissue library, muscle
Content: genes co-expressed with the factor in samples of this tissue

Co-expressed genes (300):
CHMP1A, SZRD1, RELA, ACD, B4GALT2, SNAPC2, ADISSP, ARF5, RHOG, ZDHHC5, IRAK1, SRM, GNB2, C11orf68, TEX261, RRAGA, R3HDM4, RAB35, GMEB2, MLF2, UBTD1, COASY, TSPAN17, GRINA, TMEM115,
BORCS8-MEF2B, YIPF3, CTU2, ABHD14B, ZNF598, APH1A, INTS5, TMEM222, EMD, ZDHHC8, RBCK1, RNF187, URM1, KCTD5, TICAM1, PRPF19, HGH1, TMEM214, UBE2J2, RPUSD1, SENP3, SIRT6, CCDC71, MGAT1, HIRA,
OTUD5, ARHGDIA, AGPAT1, TRMT61A, TATDN2, TBC1D25, WIPI2, BYSL, FBRS, AP2A1, KLF16, CAPZB, PPDPF, CANT1, GPAA1, GAS2L1, TMEM250, ZMYND19, SLC10A3, NCDN, PLPPR2, IKBKG, TMEM184B, SLC35C1, FBXL6,
MAP1S, RFNG, SMPD4, CSNK1G2, POLR2E, GSK3A, TFDP1, WIZ, SLC38A12, GORASP2, CLPTM1, RAVER1, TPRA1, RING1, INTS15, GIT1, RNF26, U2AF2, TAF6, NCLN, SF3B4, POLDIP3, EMC8, SLC35A2, SLC35B2,
FPGS, PPP1R11, CSNK1D, ZFPL1, TMEM185B, CAPN1, STX10, TRAF7, CHTF8, RRP9, FN3KRP, RBM42, PIAS3, PHF13, SCO2, PIP4P1, ZNF777, RAB14, STX5, JOSD2, PUF60, TTLL12, RAB5C, IPO4, NDOR1,
ZNF319, EIF5A, ESS2, PI4K2A, ZBTB9, ZNF513, TADA3, ZYX, DXO, CDC42EP1, KPTN, SH3GL1, MOSPD3, ZNF408, EDC3, SCAMP2, RUSC1, TMEM256-PLSCR3, MAPK3, SNX12, DDX49, WDR46, GNL1, PPAN-P2RY11, MEN1,
ENTREP3, ADPRS, ST6GALNAC4, SMYD5, RPS6KA4, TFE3, SPRYD3, SLC25A22, OAZ1, TMUB1, IP6K1, ZDHHC18, LMF2, RNH1, TOLLIP, CAPNS1, CSK, C11orf24, COPS7A, UPF1, RP4-740C4.5, GFUS, RAB11FIP5, SUMO3, ELF4,
TUSC1, AKT1S1, KDELR1, VPS37C, LRRC14, SLC75A1, TPD52L2, SIGMAR1, VARS1, SCAMP3, RAC1, TRAPPC14, ALG3, FKBP8, SLC61A1, SLC39A13, MLLT1, TRAPPC1, AAMP, SLC39A1, FZR1, GRWD1, TMEM109, TBC1D9B, SCAMP4,
PUSL1, PDF, MRFAP1, MCAT, SNX17, UBE2Z, BET1L, PPP2R5D, SYDE1, TRIM26, YKT6, PEX10, YIF1B, CIB1, FAAP100, SSNA1, SAC3D1, RCE1, METTL13, PKN1, PRAF2, PRELID1, PPP6R1, PPARD, PI4KB,
IGSF8, SCAF1, ENG, ITPA, CFAP184, PPP4C, RMDN3, GNA12, POLD2, SNX8, GPR137, UBE2I, RNPEP, MPG, NACC1, ABHD8, AAR2, DCTN2, BTBD2, SLC9A1, CHMP4B, SHKBP1, DPM2, VAX2, ARF1,
SRPRA, SF3A2, TBC1D10B, TBL3, KXD1, DCTD, EIF2AK1, SLC52A2, LRFN4, CYB5R3, C17orf100, RAB7A, BLOC1S4, GTF2H4, RAB11B, KATNB1, CD2BP2, TELO2, SLC39A3, TRABD, TGFB1, WRAP73, ARL8A, SF3A1, DDA1,
GNAI2, UBALD1, ATF6B, TMEM59L, ENTR1, SLC35H1, ZC3H7B, RER1, C8orf82, RIC8A, COMMD5, CIZ1, DDX28, PLBD2, SLC16A13, FBXW9, SUPT5H, ATXN10, CRTC2, KLHL17, NAPA, SNX11, RGS19, MED16, GPR108

Transcription factor: ELK1 (ETS transcription factor ELK1)
